Organism: Rattus norvegicus
Source: Rat Genome Database disease ontology annotations
Evidence codes: ISO sequence orthology

Genes annotated directly (1):
- Obsl1 (obscurin like cytoskeletal adaptor 1): ISO from CTD; ISO from OMIM; ISO from ClinVar PMID:16199547; 1 more

Disease: Three M Syndrome 2
3M syndrome-2 (3M2) is characterized by low birth weight and short stature, relative macrocephaly, lumbar hyperlordosis, and prominent heels. Dysmorphic facial features include triangular face with frontal bossing and midface hypoplasia, anteverted nares with fleshy nasal tip, and full fleshy lips. 3M2 is caused by homozygous or compound heterozygous mutation in the OBSL1 gene on chromosome 2q35. (OMIM)
Identifier: DOID:9006598
Synonyms: 3M2; 3M SYNDROME 2; OBSL1-RELATED CONDITION; OBSL1-RELATED DISORDERS
Parent terms: is a 3-M syndrome
